# solute:inorganic anion antiporter activity

Organism: Candida dubliniensis CD36
Source: Gene Ontology annotations
Aspect: molecular function
Evidence codes: IEA electronic annotation

Enables the transfer of a solute or solutes from one side of a membrane to the other according to the reaction: inorganic anion(out) + solute(in) = inorganic anion (in) + solute(out).

Genes annotated directly (1):
- CD36_45860 (uncharacterized protein): enables, IEA

Identifier: GO:0005452
Synonyms: inorganic anion exchanger activity
Parent terms: is a antiporter activity
